GOBP_NEGATIVE_REGULATION_OF_VASCULAR_WOUND_HEALING
Homo sapiens, MSigDB 2026.2.Hs, GO biological process

negative regulation of vascular wound healing

Exact source: GO:0061044

Members (7):
TNF ALOX5 MIR34A SERPINE1 MIR200B SLC12A2 MIR1298
